Organism: Homo sapiens
Source: DSigDB
Evidence: kinase inhibitor profiling, Roche panel

Targets (2):
- CSNK1D (casein kinase 1 delta): Ki 10.0 nM
- MAPK9 (mitogen-activated protein kinase 9): Ki 6.30957 nM

Compound: Kinome_1977
